GOBP_LIPID_HOMEOSTASIS
Mus musculus, MSigDB 2026.2.Mm, GO biological process

lipid homeostasis

Exact source: GO:0055088

Members (205):
Ins1, Cert1, Nfe2l1, Abca5, Ormdl1, Apoa5, Ehd1, Commd9, Hnf4a, Prkaa1, Cebpa, Mir33, Or10j5, Srebf2, Slc25a27, Tsku, Abcb4, Abca1, Lncbate1, Thada, Fgfr4, Npc1l1, Nus1, Soat2, Mylip,
Fitm1, Tlcd1, Got1, C1qtnf3, Abcg5, Mtln, Il18, Ldlrap1, Lima1, Hpn, Angptl3, Usf2, Npc1, Fbn1, Apoc3, Abhd5, Npc2, Rilp, Ldlr, Lcat, Dgat2, Gpam, Osbpl9, Hdac9, Cav1,
Furin, Abcg8, Acox1, Ncor1, Adrb1, Nr1h2, Dgat1, Osbpl8, Atp13a2, Enpp7, Gck, Pkp2, Pcsk5, Scd1, Usf1, Trem2, Adck1, Ampd2, Mia2, Ldah, Nr1d1, Washc5, Scarb1, Ces1f, Ddx3x,
Gpihbp1, Xbp1, Mlxipl, Abca3, Rbp1, Rora, Apoa4, Gpr89, Pex2, Asgr2, Fundc2, Commd1, Gckr, Mttp, Lyst, Tspo, Med13, Abca12, Pla2g10, Abhd4, Tlcd3a, Bloc1s6, Cyp7a1, Fitm2, Pnliprp2,
Sec24a, G6pc1, Abhd8, Abca2, Cyp39a1, Atg7, Ces1a, Fabp4, Tlcd3b, Hps6, Rab7, Hsdl2, Gip, Gramd1b, Insig1, Tlcd2, Lipc, Errfi1, Ttc39b, Fabp3, Soat1, Apoe, Itgb6, Lrp5, Plscr3,
Lrp1b, Slc37a4, Nr1h4, Fabp1, Cd24a, Abcg1, Abcd1, Pnpla3, Rab30, Osbpl11, Osbpl10, Adora1, Pnpla1, Apoa2, Apob, Abcb11, Apoc2, Apoc1, Nr1d2, Tm6sf2, Lipa, Sirt1, Angptl4, Nr1h5, Angptl8,
Plpp6, Pnpla8, Cln8, Lamtor1, Pnlip, Ccdc127, Nr5a2, Prkaa2, Malrd1, Tlcd4, Lpl, Rab18, Pnliprp1, Dctn1, Pla2g12b, Gpr180, Slc25a46, Gpr39, Negr1, Abcg4, Alms1, Ephx2, Ces1e, Ormdl2, Ccdc22,
Sar1b, Zbtb20, Pnpla5, Mtch2, Acaca, Ormdl3, Minar2, Pold1, Map2k1, Apoa1, Rtn4, Slco1a6, Apoc4, Lipg, Cyp7b1, Tgfb1, Pnpla2, Surf4, Hps1, Rcn3, Cav3, Tmem97, Etnppl, Osbpl1a, Nr1h3,
Sesn2, Ins2, Pcsk9, Raly, Vapa
